Gene list: TG(20:0/20:4(5Z,8Z,11Z,14Z)/18:1(11Z))
Species: Homo sapiens
Database: Harmonizome dataset HMDB Metabolites of Enzymes
Link: http://www.hmdb.ca/metabolites/HMDB45976
Set type: metabolite
Association: protein-metabolite associations by manual literature curation
Measurement: association by literature curation

Genes (34):
- APOA1 (apolipoprotein A1)
- APOA4 (apolipoprotein A4)
- APOA5 (apolipoprotein A5)
- APOB (apolipoprotein B)
- APOC3 (apolipoprotein C3)
- APOE (apolipoprotein E)
- CD36 (CD36 molecule (CD36 blood group))
- CEL (carboxyl ester lipase)
- CES1 (carboxylesterase 1)
- CETP (cholesteryl ester transfer protein)
- CPT1A (carnitine palmitoyltransferase 1A)
- CPT1B (carnitine palmitoyltransferase 1B)
- CPT2 (carnitine palmitoyltransferase 2)
- DGAT1 (diacylglycerol O-acyltransferase 1)
- DGAT2 (diacylglycerol O-acyltransferase 2)
- LIPA (lipase A, lysosomal acid type)
- LIPC (lipase C, hepatic type)
- LIPE (lipase E, hormone sensitive type)
- LIPF (lipase F, gastric type)
- LIPG (lipase G, endothelial type)
- LPL (lipoprotein lipase)
- MGLL (monoglyceride lipase)
- MOGAT1 (monoacylglycerol O-acyltransferase 1)
- MOGAT2 (monoacylglycerol O-acyltransferase 2)
- MOGAT3 (monoacylglycerol O-acyltransferase 3)
- MTTP (microsomal triglyceride transfer protein)
- P4HB (prolyl 4-hydroxylase subunit beta)
- PLB1 (phospholipase B1)
- PNLIP (pancreatic lipase)
- PNLIPRP1 (pancreatic lipase related protein 1)
- PNLIPRP2 (pancreatic lipase related protein 2 (gene/pseudogene))
- PNPLA3 (patatin like domain 3, 1-acylglycerol-3-phosphate O-acyltransferase)
- PNPLA4 (patatin like domain 4, phospholipase and triacylglycerol lipase)
- SLC27A1 (solute carrier family 27 member 1)
